# ZNF445 (zinc finger protein 445)

Organism: Homo sapiens
Source: ChEA3 tissue library, endocrine glands
Content: genes co-expressed with the factor in samples of this tissue

Co-expressed genes (300):
HINFP, OR6V1, RP11-146D12.6, RP11-327I22.3, AC006499.1, MTCO2P29, ABHD18, RP11-438N5.4, SLC13A5, RP11-108M11.3, AC006499.4, TRAJ51, RP11-349F21.1, ATP6V0E1P3, FABP5P15, RP11-179D22.1, COX6B1P6, KB-1907C4.2, EIF2AP4, AC128677.3, AC006499.2, RP11-11N6.1, OR10S1, RP11-535E8.2, TRAJ47,
OR2BH1P, CTD-2522B17.8, RP11-500K19.2, RP11-1252D15.1, CTD-2342N23.2, RP11-1008M1.1, AC137527.2, DNAJC19P4, RP1-164L12.1, RP11-592H6.3, AC016909.2, MTND1P24, PCNPP4, RP11-463C14.1, RP11-31H5.1, SLC24A2, RP11-179A10.2, CTC-523E23.9, AC006499.3, RP11-571E6.4, PSMD10P3, RP11-496B10.1, MED28P6, RP11-417B4.3, CTD-2028E8.1,
RP11-517A5.6, MTATP6P7, RP11-335L23.2, RP11-247I13.6, OR1L4, AC073476.1, CTD-2324A24.2, RBPJP7, TRAJ56, TRAJ52, RP1-72E17.2, OR1X1P, RP5-998N21.3, MRPS21P7, YPEL5P1, PRR20C, LRRK1, RP11-312P21.2, OR2T35, MLECP1, AL355480.4, AC023449.2, RP11-393I23.3, ELOCP22, RP11-492M19.3,
RP3-340H11.2, KRTAP12-3, RP11-187E13.3, PRR20A, PRR20B, PRR20D, PRR20E, OR2T3, AC011998.2, RPL12P36, RPL7AP61, EFR3B, OR10J2P, ECM1P1, CYP4A44P, MEMO1P3, NMTRQ-TTG12-1, IGHD3-16, RPS15AP34, ALDH7A1P4, CTC-461H2.2, RP11-55C6.1, WBP1LP10, SLC20A1P2, CYP2C58P,
RP11-428G5.4, VDAC1P9, TRAJ57, TREML5P, COX6CP12, CICP10, HMGN1P33, RP11-295P22.4, RP11-5N11.1, UBFD1P1, RP11-986E7.2, RP11-1081K18.1, RP1-107N3.2, MTND5P20, PRR21, GTF3AP6, RPL36P20, AC002127.2, RP6-60B16.1, TRAJ55, ZC3H8, NDUFB2P1, OR1E3, AC010967.1, OR10D5P,
RP4-673D20.5, RP11-321E8.8, RP11-752P2.1, CTD-2509G16.1, FMO11P, RP11-478B11.2, OR52M2P, RP11-19H6.1, OR4C13, OR2AS2P, AC005178.1, OR1L1, SLC20A1P3, OR6X1, IGHD3-10, RP11-632K21.7, IL6RP1, ARL2BPP3, RP1-302D9.5, RAC1P1, NDUFB9P3, TARS2P1, ERHP2, RP11-702M1.2, MTND6P16,
FABP5P4, RP13-213K19.1, RP11-692E14.1, MTND3P4, AC004022.7, DEFB107B, OR9P1P, RP11-42L13.2, RP5-1024G6.9, MTCO3P23, CTC-788C1.2, KLF8P1, RP11-225B17.1, AC110620.1, RP11-37O16.8, OR51D1, NCSTNP1, OR1A1, RP11-500M10.1, COX6CP3, MTATP6P22, SNRPGP11, POM121L13P, AC117490.2, RP11-754I20.1,
OR52E3P, FKBP4P7, RP5-1046G13.2, CH507-254M2.5, RP11-756D7.1, PRPS1P1, FAM166AP5, RP11-317M22.1, OR4P4, BECN1P2, CYP1D1P, OR4K16P, OR7G2, MTCO2P33, SIGLEC30P, IGHVIII-20-2, RP11-618I10.2, BECN2, HMGN1P34, RPS29P12, USP9YP13, TRAJ34, IGHD2-15, CTD-2576D5.2, KIR2DL5A,
CYP4A27P, RPL21P108, PRSS58, POLR2KP2, RP5-1155K23.4, RP11-175G14.2, RP11-191A15.2, AC009500.2, TRGJP, RP5-996D20.3, RP11-368P15.2, VN1R4, SNRPGP13, RPEP2, AC062022.1, KRT43P, SPINT5P, RAB28P4, AC079987.2, RFKP1, RP11-476B13.2, OR4Q2, IGHV3-33-2, OR7E97P, OR4A18P,
SLC66A2P1, IGLVI-68, RP11-457I16.4, GS1-164F24.1, RP11-787P24.2, RP11-925D8.3, OR4T1P, SSU72L3, RP11-99E15.3, RP11-65E10.1, MRPS17P5, BSNDP4, RP11-130N24.2, RP11-822E23.3, RP4-730D4.1, RP11-48O20.5, MTCYBP31, MARK2P10, RP5-859I17.2, TUBB3P2, CTC-327F10.1, CARS1P2, MTND3P6, CTA-444M12.3, RP11-621H8.1,
RP11-24P24.1, RP11-388E23.4, RP11-507J18.1, BSNDP1, ARL2BPP8, RP11-179H18.8, DLEC1P1, IGLJ5, OR52A1, MTND4P17, RP11-627K11.5, MAP1LC3P, RP11-33E15.1, OR4A42P, AC007557.5, RP11-626I20.2, RP11-443B9.1, SFTPA3P, RP4-775D17.1, CTD-2542C24.9, RP11-229C3.4, RP11-361A21.3, MTCO1P54, MTND3P17, FTH1P14,
IFNWP4, RP11-1037D22.1, RP11-68I18.2, RPL36P1, BSPH1, ELOBP3, KRT128P, RP11-74M13.3, OR51P1P, MOS, RP11-313C15.2, MTND6P11, RPL12P46, OR2T10, RP3-354N19.1, FARSBP1, RP1-267D11.1, RP11-325M4.2, CBX3P8, RP1-136J15.1, RPS26P5, NDFIP1P1, AC083939.1, IGKV3-31, MTND6P14
